Organism: Homo sapiens
Source: Probes & Drugs

Targets (5):
- HSF1 (heat shock transcription factor 1): cellular pActivity 6.02
- LMNA (lamin A/C): biochemical pActivity 6.85
- PAX8 (paired box 8): cellular pActivity 6.28
- RORC (RAR related orphan receptor C): biochemical pActivity 4.75
- TP53 (tumor protein p53): biochemical pActivity 5.35

Compound: PD233137
